# negative regulation of peptidyl-serine phosphorylation

Organism: Rattus norvegicus
Source: Gene Ontology annotations
Aspect: biological process
Evidence codes: ISS sequence or structural similarity

Any process that stops, prevents, or reduces the frequency, rate or extent of the phosphorylation of peptidyl-serine.

Genes annotated directly (1):
- Cnksr3 (Cnksr family member 3): involved in, ISS

Identifier: GO:0033137
Parent terms: is a negative regulation of protein phosphorylation; is a regulation of peptidyl-serine phosphorylation
Regulates: negatively regulates peptidyl-serine phosphorylation
